Organism: Homo sapiens
Source: Enrichr library Jensen DISEASES
Set type: genes associated with a disease
Resource: http://diseases.jensenlab.org/

Genes (9):
DPP6, EHMT1, EHMT2, EPHB3, KANSL1, MBD5, SLC9A6, SLC9A7, ZNF589

Gene set: Kleefstra syndrome
